Organism: Homo sapiens
Source: miEAA, miRBase Seed family mature

microRNAs (1):
hsa-miR-1322

microRNA set: AUGAUGC
